# Highly expressed in B cell pre germinal center

Organism: Homo sapiens
Source: miEAA, Cellular miRNAome Highly expressed mature

microRNAs (6):
hsa-let-7a-5p, hsa-let-7f-5p, hsa-let-7g-5p, hsa-miR-103a-3p, hsa-miR-140-3p, hsa-miR-423-5p
